Organism: Danio rerio
Source: FishEnrichr library GO Biological Process 2018
Set type: genes annotated to a Gene Ontology biological process

Genes (9):
hdac6, lyplal1, notum1b, sirt2, lypla1, notum1a, ppt1, lypla2, notum2

Set: protein deacylation (GO:0035601)
